Cell type: T cell, Skin, Squamous Cell Carcinoma
Species: Homo sapiens
Database: CellMarker 2.0
Cell Ontology: CL:0000084
Papers: Multimodal Analysis of Composition and Spatial Architecture in Human Squamous Cell Carcinoma. Cell 2020 (PMID 32579974)
Tissue: Skin
Condition: Squamous Cell Carcinoma

Marker genes (3):
- CD2 (CD2 molecule): experiment (PMID 32579974)
- CD3D (CD3 delta subunit of T-cell receptor complex): experiment (PMID 32579974)
- CD7 (CD7 molecule): experiment (PMID 32579974)
